Organism: Mus musculus
Source: miEAA, miRWalk GO mature

microRNAs (2):
- mmu-miR-541-5p
- mmu-miR-124-3p

microRNA set: GO0003954 nadh dehydrogenase activity
